Curated Gene Ontology annotations of one organism
Evidence codes: ISS sequence or structural similarity

transaldolase activity (molecular function, GO:0004801)
- tal (Transaldolase): enables, ISS

Organism: Baumannia cicadellinicola str. Hc (Homalodisca coagulata)
